Organism: Homo sapiens
Source: Enrichr library WikiPathways 2016
Set type: genes taking part in a curated pathway
Resource: http://www.wikipathways.org/index.php/Download_Pathways

Genes (87):
- ABL1 (ABL proto-oncogene 1, non-receptor tyrosine kinase)
- APAF1 (apoptotic peptidase activating factor 1)
- ATM (ATM serine/threonine kinase)
- ATR (ATR checkpoint kinase)
- ATRIP (ATR interacting protein)
- BAX (BCL2 associated X, apoptosis regulator)
- BBC3 (BCL2 binding component 3)
- BID (BH3 interacting domain death agonist)
- BRCA1 (BRCA1 DNA repair associated)
- CASP3 (caspase 3)
- CASP8 (caspase 8)
- CASP9 (caspase 9)
- CCNB1 (cyclin B1)
- CCNB2 (cyclin B2)
- CCNB3 (cyclin B3)
- CCND1 (cyclin D1)
- CCND2 (cyclin D2)
- CCND3 (cyclin D3)
- CCNE1 (cyclin E1)
- CCNE2 (cyclin E2)
- CCNG1 (cyclin G1)
- CDC20B (cell division cycle 20B)
- CDC25A (cell division cycle 25A)
- CDC25C (cell division cycle 25C)
- CDK1 (cyclin dependent kinase 1)
- CDK2 (cyclin dependent kinase 2)
- CDK4 (cyclin dependent kinase 4)
- CDK5 (cyclin dependent kinase 5)
- CDK6 (cyclin dependent kinase 6)
- CDKN1A (cyclin dependent kinase inhibitor 1A)
- CDKN1B (cyclin dependent kinase inhibitor 1B)
- CHEK1 (checkpoint kinase 1)
- CHEK2 (checkpoint kinase 2)
- CREB1 (cAMP responsive element binding protein 1)
- CYCS (cytochrome c, somatic)
- DDB2 (damage specific DNA binding protein 2)
- E2F1 (E2F transcription factor 1)
- FANCD2 (FA complementation group D2)
- FAS (Fas cell surface death receptor)
- GADD45A (growth arrest and DNA damage inducible alpha)
- GADD45B (growth arrest and DNA damage inducible beta)
- GADD45G (growth arrest and DNA damage inducible gamma)
- H2AX (H2A.X variant histone)
- HUS1B (HUS1 checkpoint clamp component B)
- MCM7 (minichromosome maintenance complex component 7)
- MDM2 (MDM2 proto-oncogene)
- MIR106B (microRNA 106b)
- MIR16-1 (microRNA 16-1)
- MIR17HG (miR-17-92a-1 cluster host gene)
- MIR181A1 (microRNA 181a-1)
- MIR203A (microRNA 203a)
- MIR20A (microRNA 20a)
- MIR21 (microRNA 21)
- MIR210 (microRNA 210)
- MIR221 (microRNA 221)
- MIR222 (microRNA 222)
- MIR223 (microRNA 223)
- MIR3074 (microRNA 3074)
- MIR330 (microRNA 330)
- MIR373 (microRNA 373)
- MIR449A (microRNA 449a)
- MIR449B (microRNA 449b)
- MRE11 (MRE11 double strand break repair nuclease)
- MYC (MYC proto-oncogene, bHLH transcription factor)
- NBN (nibrin)
- PIDD1 (p53-induced death domain protein 1)
- PMAIP1 (phorbol-12-myristate-13-acetate-induced protein 1)
- PML (PML nuclear body scaffold)
- PRKDC (protein kinase, DNA-activated, catalytic subunit)
- RAD1 (RAD1 checkpoint DNA exonuclease)
- RAD17 (RAD17 checkpoint clamp loader component)
- RAD50 (RAD50 double strand break repair protein)
- RAD51 (RAD51 recombinase)
- RAD52 (RAD52 DNA repair protein)
- RAD9A (RAD9 checkpoint clamp component A)
- RB1 (RB transcriptional corepressor 1)
- RFC1 (replication factor C subunit 1)
- RPA2 (replication protein A2)
- RRM2B (ribonucleotide reductase regulatory TP53 inducible subunit M2B)
- SESN1 (sestrin 1)
- SFN (stratifin)
- SMC1A (structural maintenance of chromosomes 1A)
- TLK1 (tousled like kinase 1)
- TLK2 (tousled like kinase 2)
- TNFRSF10B (TNF receptor superfamily member 10b)
- TP53 (tumor protein p53)
- TP53AIP1 (tumor protein p53 regulated apoptosis inducing protein 1)

Set: miRNA Regulation of DNA Damage Response Homo sapiens WP1530
